# Autosomal dominant partial epilepsy with auditory features

Organism: Homo sapiens
Source: Enrichr library Rare Diseases GeneRIF ARCHS4 Predictions
Set type: genes associated with a disease
Resource: https://www.ncbi.nlm.nih.gov/gene/about-generif

Genes (200):
APLP1, SULT4A1, SLC6A7, MTURN, CA11, NPTXR, FRRS1L, ATP9A, DNM1, HPCAL4, APBB1, SLC1A2, SLC6A1, GABRA6, FBXL16, GRIN1, SV2B, NAPB, STX1B, YWHAH, GDI1, GNAO1, DIRAS2, KCNQ2, CAMK2N1,
KCNJ9, CAMK2B, IQSEC3, SEPTIN3, AGAP2, KIF5A, SRCIN1, NAP1L2, DLG4, PRRT2, CAMKK2, ATP1A3, GABRA1, DLG2, TUBB4A, ACSL6, CLSTN3, VSNL1, ATP1B2, NDRG4, SPTAN1, SNAP91, SPTBN4, AK5, GABBR1,
CAMK2A, KCNA1, CACNG7, PREPL, RAPGEF4, ENO2, PDZD4, KIF1B, CADM2, ATP2B2, SV2A, SLC12A5, BRSK1, PAQR6, MAPK8IP2, CHN1, NCAM1, CA10, GRIN2A, CALM3, CLIP3, LYNX1, DCLK1, ATP2B3, CNTN1,
ATP1A2, DTNA, SYNPR, FAM163B, SYT1, CBLN3, JPH3, KIF1A, CEND1, RASGRF1, KCNS1, SCN2B, NMNAT2, SYN1, ANK2, SNAP25, CLVS2, TMOD2, MAPT, GALNT17, RP5-1187M17.10, B4GAT1, GABRD, NGEF, KCNA2,
DNAJC6, ZNF365, SLC22A17, PIANP, UNC5A, MDGA1, VAMP2, SH3GL2, FAM131B, SYP, HCN2, BSN, PACSIN1, CASKIN1, ASPNAT, NPTX1, ENC1, SCAMP5, PRKAR1B, RAB3A, SYNGR1, GRIN2C, RPH3A, CPLX1, UNC13A,
NCS1, SCD5, NXPH3, MAP1A, SEZ6L2, OLFM1, KIAA0513, CADM4, KNDC1, PPFIA4, IDS, SLC8A2, KCNT1, ARNT2, RAB6B, TMEM59L, SEPTIN4, KIF3C, PSD, NDRG2, DLGAP1, RIMS3, CTNND2, CALM1, SNCB,
PSD3, SLC17A7, DNM3, NRXN2, GRIA2, MAP2, FAIM2, KCNC1, CLASP2, YWHAG, MAPK8IP1, GPRC5B, SYN2, CPLX2, PHF24, PEX5L, EPB41L1, NSG2, JPH4, SYT11, PLEKHB1, GRM4, GABRG2, RAPGEF5, RUNDC3A,
STXBP1, PSD2, TPPP, ADGRB2, SCN2A, CADM3, ADCY1, B3GAT1, ADAM11, HTR5A, PNMA8B, TMEM151B, RBFOX1, DIRAS1, SCN8A, LGI3, CNTNAP1, KCNJ10, PPP2R2C, LONRF2, PHYHIP, SLC6A17, DOCK3, NCDN, GAS7
